Organism: Homo sapiens
Source: miEAA, miRPathDB KEGG mature

microRNAs (3):
hsa-miR-6805-5p, hsa-miR-134-3p, hsa-miR-7114-5p

microRNA set: Cyanoamino acid metabolism
